# Pain Disorder

Organism: Homo sapiens
Source: Harmonizome dataset DisGeNET Gene-Disease Associations
Set type: disease
Association: gene-disease associations curated from genetic association studies
Measurement: genetic association by data aggregation from genome-wide association and other genetic association studies

A somatoform disorder that involves chronic pain in one or more areas, and is thought to be caused by psychological stress. (Human Disease Ontology, DOID_0060164)

Genes (40):
- IGFALS (insulin like growth factor binding protein acid labile subunit)
- REM1 (RRAD and GEM like GTPase 1)
- SCN10A (sodium voltage-gated channel alpha subunit 10)
- ADCYAP1 (adenylate cyclase activating polypeptide 1)
- ACE (angiotensin I converting enzyme)
- TACR1 (tachykinin receptor 1)
- KCNK18 (potassium two pore domain channel subfamily K member 18)
- TWIST1 (twist family bHLH transcription factor 1)
- GCH1 (GTP cyclohydrolase 1)
- ARL2BP (ARF like GTPase 2 binding protein)
- SOD1 (superoxide dismutase 1)
- CPSF4 (cleavage and polyadenylation specific factor 4)
- ABCA4 (ATP binding cassette subfamily A member 4)
- SCN11A (sodium voltage-gated channel alpha subunit 11)
- MZB1 (marginal zone B and B1 cell specific protein)
- TRPA1 (transient receptor potential cation channel subfamily A member 1)
- FAAH (fatty acid amide hydrolase)
- URI1 (URI1 prefoldin like chaperone)
- GH1 (growth hormone 1)
- FAP (fibroblast activation protein alpha)
- SEMA6A (semaphorin 6A)
- ZNF35 (zinc finger protein 35)
- P2RX7 (purinergic receptor P2X 7)
- LRP2 (LDL receptor related protein 2)
- TRPV1 (transient receptor potential cation channel subfamily V member 1)
- IFNA2 (interferon alpha 2)
- BSND (barttin CLCNK type accessory subunit beta)
- COMT (catechol-O-methyltransferase)
- PEPD (peptidase D)
- MCF2L (MCF.2 cell line derived transforming sequence like)
- GDNF (glial cell derived neurotrophic factor)
- ASIC3 (acid sensing ion channel subunit 3)
- GNA12 (G protein subunit alpha 12)
- MED25 (mediator complex subunit 25)
- ARTN (artemin)
- MCF2L2 (MCF.2 cell line derived transforming sequence-like 2)
- OPRK1 (opioid receptor kappa 1)
- NGF (nerve growth factor)
- ADRB2 (adrenoceptor beta 2)
- SCN9A (sodium voltage-gated channel alpha subunit 9)

Link: https://www.disgenet.org/browser/0/1/0/C0391976
